Organism: Mus musculus
Source: Alliance of Genome Resources disease annotations
Evidence codes: IEA electronic annotation; TAS traceable author statement

Associated genes (14):
- Alg10 (ALG10 alpha-1,2-glucosyltransferase): implicated, TAS (Alg10<nse5>) PMID:24303013
- Dync2h1 (dynein cytoplasmic 2 heavy chain 1): implicated via orthology, IEA based on btv (Dme)
- Gjb2 (gap junction protein, beta 2): implicated via orthology, IEA based on gjb8 (Dre)
- Gjb6 (gap junction protein, beta 6): implicated via orthology, IEA based on gjb8 (Dre)
- Iqgap3 (IQ motif containing GTPase activating protein 3): implicated via orthology, IEA based on iqgap3 (Dre)
- Klc2 (kinesin light chain 2): implicated, TAS (Klc2<em1Jgao>) PMID:34014435
- Lrp5 (low density lipoprotein receptor-related protein 5): implicated via orthology, IEA based on lrp5 (Dre)
- m12Anu: implicated, TAS (m12Anu) PMID:24086324
- Mettl13 (methyltransferase 13, eEF1A lysine and N-terminal methyltransferase): implicated via orthology, IEA based on METTL13 (Hsa)
- Mto1 (mitochondrial tRNA translation optimization 1): implicated via orthology, IEA based on MTO1 (Sce)
- Ppip5k2 (diphosphoinositol pentakisphosphate kinase 2): implicated, TAS (Ppip5k2<tm1a(EUCOMM)Wtsi>) PMID:29590114
- Tbc1d24 (TBC1 domain family, member 24): implicated via orthology, IEA based on TBC1D24 (Hsa)
- Ush2a (usherin): implicated via orthology, IEA based on USH2A (Hsa)
- Wfs1 (wolframin ER transmembrane glycoprotein): implicated, TAS (Wfs1<tm1Koks>) PMID:37386014

Further genes annotated to more specific terms (156):
Espnl, Slc12a2, Eps8, Atp11a, Gpr156, Prps1l1, Diaph1, Mir96, Tnc, Cdh23, Cabp2, Grxcr1, Atoh1, Epha10, Serpinb6d, Msrb3, Tbl1x, Ptprq, Atp6v1b1, Serpinb6c, Dmxl2, Serpinb6e, Adcy1, Kcnq4, Stx4a,
Pou4f3, Usp48, Cib2, Myh14, Serpinb6a, Cdc14a, Mcm2, Myh9, Mpzl2, Actg2, Actg1, Wbp2, Myo7a, Aifm1, Gas2, Coch, Trpv4, Cdc14b, Grxcr2, Loxhd1, Espn, Prpsap1, Lmx1a, Gipc3, Trrap,
Diablo, Col4a6, Map1b, Slc26a5, Tprn, P2rx2, Abcc1, Triobp, Dcdc2a, Eya4, Acta1, Kcnj10, Kitl, Strc, Diaph3, Clic5, Tmtc4, Pnpt1, Col11a2, Osbpl2, Pde1c, Met, Actb, Cd164, Otogl,
Rdx, Homer2, Tmprss3, Pjvk, Spns2, Esrp1, Ceacam16, Pdzd7, Gab1, Ripor2, Bdp1, Six1, Elmod3, Prps1l3, Otof, Rest, Lhfpl5, Otoa, Gprasp2, Smpx, Tmem132e, Grb2, Tspear, Pls1, Foxi1,
Gjb3, Nlrp3, Whrn, Tomt, Myo15a, Trmu, Pi4kb, Otog, Cldn14, Prpsap2, Gsdme, Greb1l, Lhfpl3, Grap, Prps1, Pou3f4, Ccdc50, Eps8l2, S1pr2, Tmc1, Ror1, Pcdh15, Slc44a4, Syne4, Ush1c,
Thoc1, Slc17a8, Actbl2, Slc26a4, Ildr1, Diaph2, Actc1, Lrrc51, Kars1, Lhfpl4, Esrrb, Dspp, Grhl2, Tecta, Tmem43, Acta2, Serpinb6b, Cldn9, Myo3a, Afg2b, Col11a1, Pkhd1l1, Clrn2, Minar2, Atp2b2,
Nars2, Tmie, Hgf, Marveld2, Crym, Myo6

Disease: nonsyndromic deafness
An auditory system disease that is associated with permanent hearing loss caused by damage to structures in the inner ear and/or the middle ear, which is not associated with other signs and symptoms.
Identifier: DOID:0050563
Synonyms: isolated deafness; Nonsyndromic Hearing Impairment; Nonsyndromic Hearing Loss; nonsyndromic hearing loss and deafness; undifferentiated deafness
Parent terms: is a Deafness
Child terms with annotated genes: autosomal dominant nonsyndromic deafness (70); autosomal recessive nonsyndromic deafness (95); X-linked nonsyndromic deafness (10); drug-induced hearing loss (1); Y-linked deafness (1)
